# attachment of telomeric heterochromatin to nuclear envelope

Organism: Candidozyma auris
Source: Gene Ontology annotations
Aspect: biological process
Evidence codes: IEA electronic annotation

The process in which physical connections are formed between sub-telomeric heterochromatin and the nuclear envelope facilitating bouquet formation.

Genes annotated directly (1):
- B9J08_002137: acts upstream of or within, IEA

Identifier: GO:0140698
Parent terms: is a chromosome attachment to the nuclear envelope
